Phenotype: adult marginal nerve wrapping glial cell
Species: Drosophila melanogaster
Database: FlyBase phenotype annotations (phenotypic class, or the anatomical structure affected)
Description: Wrapping glial cell of the adult marginal nerve (Corty et al., 2022). There are approximately 40 of these per marginal nerve (Corty et al., 2022).
Identifier: FBbt:00052551
Parent terms: is a adult wrapping glial cell; part of marginal nerve

Genes whose perturbation gives this phenotype (4):
- Atg16 (Autophagy-related 16): Atg16<MI00187> PMID:37248218
- Atg5 (Autophagy-related 5): Atg5<5cc5> PMID:37248218
- Atg8a (Autophagy-related 8a): Atg8a<G116X> PMID:37248218; Atg8a<d4> PMID:37248218
- Rubicon (rubicon): Rubicon<fs1> PMID:37248218; Rubicon<f04462> PMID:37248218
